Organism: Homo sapiens
Source: miEAA, miRPathDB GO Biological process mature

microRNAs (1):
- hsa-miR-6826-5p

microRNA set: negative regulation of insulin secretion
